Gene list: gja1
Organism: Homo sapiens
Source: Harmonizome dataset GeneRIF Biological Term Annotations
Set type: biological term
Association: gene-biological term associations from literature-supported statements describing functions of genes
Measurement: association by literature curation
gap junction protein, alpha 1, 43kDa. This gene is a member of the connexin gene family. The encoded protein is a component of gap junctions, which are composed of arrays of intercellular channels that provide a route for the diffusion of low molecular weight materials from cell to cell. The encoded protein is the major protein of gap junctions in the heart that are thought to have a crucial role in the synchronized contraction of the heart and in embryonic development. A related intronless pseudogene has been mapped to chromosome 5. Mutations in this gene have been associated with oculodentodigital dysplasia, autosomal recessive craniometaphyseal dysplasia and heart malformations. [provided by RefSeq, May 2014] (NCBI Entrez Gene Database, 2697)

Genes (13):
MIR218-1 PITX2 GJB6 NONO PGR CYP1B1 ROBO1 FOXC1 BIRC5 GJA1 EGFR MIR218-2 GJC2
